Organism: Drosophila melanogaster
Source: FlyBase gene groups

Members (3):
- Delta (delta)
- wry (weary)
- Ser (Serrate)

Gene group: Notch ligands (DSL)
Identifier: FBgg0001067
Parent terms: subgroup of Receptor ligands (RLIG)
